Organism: Xenopus laevis
Source: Gene Ontology annotations
Aspect: cellular component
Evidence codes: IDA direct assay; IEA electronic annotation; ISS sequence or structural similarity

Genes annotated directly (4):
- ccdc78.S (coiled-coil domain containing 78 S homeolog): located in, IDA PMID:24075808; IEA
- cep41.L (centrosomal protein 41kDa L homeolog): located in, ISS
- cep41.S (centrosomal protein 41kDa S homeolog): located in, ISS
- sass6.L (spindle assembly 6 homolog L homeolog): located in, ISS

Genes annotated directly: located in, IEA (49):
- ift20.S (intraflagellar transport 20 S homeolog)
- parp3.L (poly(ADP-ribose) polymerase family member 3 L homeolog)
- dctn1.S (dynactin subunit 1 S homeolog)
- dnm2.S (dynamin 2 S homeolog)
- hyls1.S (centriolar and ciliogenesis associated S homeolog)
- kif3a.L (kinesin family member 3A L homeolog)
- stard9.L (StAR related lipid transfer domain containing 9 L homeolog)
- cep135.L (centrosomal protein 135kDa L homeolog)
- rab34.S (RAB34, member RAS oncogene family S homeolog)
- tubd1.L (tubulin delta 1 L homeolog)
- odf2.L (outer dense fiber of sperm tails 2 L homeolog)
- rock1.L (Rho-associated, coiled-coil containing protein kinase 1 L homeolog)
- dnm1.S (dynamin 1 S homeolog)
- wdr90.L (WD repeat domain 90 L homeolog)
- lrrcc1.L (leucine rich repeat and coiled-coil centrosomal protein 1 L homeolog)
- tsga10.L (testis specific 10 L homeolog)
- ift20.L (intraflagellar transport 20 L homeolog)
- ccp110.S (centriolar coiled-coil protein 110kDa S homeolog)
- odf2l.L (outer dense fiber of sperm tails 2-like L homeolog)
- dzip1l.S (DAZ interacting zinc finger protein 1-like S homeolog)
- rab34.L (RAB34, member RAS oncogene family L homeolog)
- magi2.S (membrane associated guanylate kinase, WW and PDZ domain containing 2 S homeolog)
- tubz1.L (zeta tubulin L homeolog)
- plk4.S (polo like kinase 4 S homeolog)
- hyls1.L (centriolar and ciliogenesis associated L homeolog)
- dzip1.L (DAZ interacting zinc finger protein 1 L homeolog)
- kif24.L (kinesin family member 24 L homeolog)
- kif3a.S (kinesin family member 3A S homeolog)
- cep76.L (centrosomal protein 76kDa L homeolog)
- dzip1l.L (DAZ interacting zinc finger protein 1-like L homeolog)
- cibar2.L (CBY1 interacting BAR domain containing 2L homeolog)
- cep78.L (centrosomal protein 78kDa L homeolog)
- agbl2.L (AGBL carboxypeptidase 2 L homeolog)
- cibar1.L (CBY1 interacting BAR domain containing 1 L homeolog)
- cep164.L (centrosomal protein 164kDa L homeolog)
- cep19.L (centrosomal protein 19kDa L homeolog)
- cep162.L (centrosomal protein 162kDa L homeolog)
- rock1.S (Rho-associated, coiled-coil containing protein kinase 1 S homeolog)
- ftcd.L (formimidoyltransferase cyclodeaminase L homeolog)
- cep104.S (centrosomal protein 104kDa S homeolog)
- cep164.S (centrosomal protein 164kDa S homeolog)
- cibar1.S (CBY1 interacting BAR domain containing 1 S homeolog)
- cep104.L (centrosomal protein 104kDa L homeolog)
- herc2.L (HECT and RLD domain containing E3 ubiquitin protein ligase 2 L homeolog)
- cep89.L (centrosomal protein 89 L homeolog)
- saxo6.L (stabilizer of axonemal microtubules 6 L homeolog)
- ccp110.L (centriolar coiled-coil protein 110kDa L homeolog)
- ift88.S (intraflagellar transport 88 S homeolog)
- dnm2.L (dynamin 2 L homeolog)

Genes annotated directly: located in, ISS; IEA (13):
armc9.L, bccip.L, ccnf.L, cep152.L, cep44.L, cep63.L, cfap20.S, dctn1.L, plk4.L, poc1b.L, poc5.L, spice1.L, stil.L

GO term: centriole
A cellular organelle, found close to the nucleus in many eukaryotic cells, consisting of a small cylinder with microtubular walls, 300-500 nm long and 150-250 nm in diameter. It contains nine short, parallel, peripheral microtubular fibrils, each fibril consisting of one complete microtubule fused to two incomplete microtubules. Cells usually have two centrioles, lying at right angles to each other. At division, each pair of centrioles generates another pair and the twin pairs form the pole of the mitotic spindle.
Identifier: GO:0005814
Parent terms: is a intracellular membraneless organelle; part of microtubule organizing center
